oxidopamine
Homo sapiens, DSigDB

Evidence: PubChem bioassay activity

Targets (4):
- THRB (thyroid hormone receptor beta): Potency 39.8107 uM
- VDR (vitamin D receptor): Potency 56.2341 uM
- POLK (DNA polymerase kappa): Potency 1.5003 uM
- GAPDH (glyceraldehyde-3-phosphate dehydrogenase)
